Gene list: AKT phosphorylates targets in the cytosol
Species: Homo sapiens
Database: Harmonizome dataset Reactome Pathways 2024
Link: https://reactome.org/PathwayBrowser/#/R-HSA-198323
Set type: pathway
Association: protein-pathway associations from curated pathways
Measurement: association by literature curation

Genes (14):
GSK3A, CHUK, GSK3B, MKRN1, AKT1S1, AKT2, AKT3, MDM2, CDKN1B, BAD, AKT1, CASP9, CDKN1A, TSC2
